hsa04640 Hematopoietic cell lineage
Homo sapiens, miEAA, miRWalk Pathways mature

microRNAs (71):
hsa-miR-15b-5p, hsa-miR-98-5p, hsa-miR-222-3p, hsa-mir-328, hsa-miR-1229-3p, hsa-miR-23a-3p, hsa-miR-331-3p, hsa-miR-10a-5p, hsa-miR-744-5p, hsa-miR-34a-5p, hsa-miR-365a-3p, hsa-miR-30c-5p, hsa-miR-328-3p, hsa-miR-484, hsa-miR-373-3p, hsa-miR-211-5p, hsa-miR-505-3p, hsa-miR-183-5p, hsa-miR-26a-5p, hsa-miR-346, hsa-miR-150-5p, hsa-miR-335-5p, hsa-miR-125a-5p, hsa-miR-19a-3p, hsa-miR-185-5p,
hsa-mir-31, hsa-miR-204-5p, hsa-miR-130b-3p, hsa-miR-148b-3p, hsa-miR-320a-3p, hsa-miR-146b-5p, hsa-miR-708-5p, hsa-miR-22-3p, hsa-miR-216a-5p, hsa-miR-197-3p, hsa-miR-200a-3p, hsa-miR-215-5p, hsa-miR-608, hsa-miR-203a-3p, hsa-miR-132-3p, hsa-miR-32-5p, hsa-miR-106b-5p, hsa-miR-21-5p, hsa-miR-326, hsa-miR-130a-3p, hsa-let-7a-5p, hsa-miR-124-3p, hsa-miR-30a-5p, hsa-miR-155-5p, hsa-miR-103a-3p,
hsa-miR-16-5p, hsa-miR-24-3p, hsa-miR-330-3p, hsa-miR-191-5p, hsa-miR-192-5p, hsa-mir-520c, hsa-miR-186-5p, hsa-miR-31-5p, hsa-miR-1-3p, hsa-miR-26b-5p, hsa-miR-9-5p, hsa-miR-379-5p, hsa-miR-199a-3p, hsa-miR-520c-3p, hsa-miR-92a-3p, hsa-miR-454-5p, hsa-miR-196b-5p, hsa-miR-769-5p, hsa-miR-30b-5p, hsa-miR-181c-5p, hsa-miR-221-3p
